PD083546
Homo sapiens, Probes & Drugs

Targets (5):
- CYP2C19 (cytochrome P450 family 2 subfamily C member 19): biochemical pActivity 5.14
- CYP2C9 (cytochrome P450 family 2 subfamily C member 9): biochemical pActivity 6.16
- CYP2D6 (cytochrome P450 family 2 subfamily D member 6 (gene/pseudogene)): biochemical pActivity 5.32
- CYP3A4 (cytochrome P450 family 3 subfamily A member 4): biochemical pActivity 4.96
- KDR (kinase insert domain receptor): biochemical pActivity 9.22
